Gene set: primordium
Species: Drosophila melanogaster
Database: FlyEnrichr library Anatomy GeneRIF
Set type: genes linked to the term through PubMed papers that mention both

Genes (67):
- abd-A (abdominal A)
- Abd-B (Abdominal B)
- amx (almondex)
- ato (atonal)
- ave (aveugle)
- baz (bazooka)
- bcd (bicoid)
- BEAF-32 (Boundary element-associated factor of 32kD)
- bin (biniou)
- bnl (branchless)
- Brd (Bearded)
- brk (brinker)
- bsk (basket)
- Btk (Bruton tyrosine kinase)
- cnc (cap-n-collar)
- cnk (connector enhancer of ksr)
- CtsL1 (Cathepsin L1)
- D (Dichaete)
- dally (division abnormally delayed)
- dia (diaphanous)
- dl (dorsal)
- Dll (Distal-less)
- dlp (dally-like)
- dpp (decapentaplegic)
- ed (echinoid)
- Egfr (Epidermal growth factor receptor)
- eve (even skipped)
- fog (folded gastrulation)
- foi (fear-of-intimacy)
- gro (groucho)
- Hand (hand)
- hh (hedgehog)
- kis (kismet)
- kni (knirps)
- lbe (ladybird early)
- Mad (Mothers against dpp)
- Med (Medea)
- mid (midline)
- mol (moladietz)
- N (Notch)
- nej (nejire)
- neur (neuralized)
- oc (ocelliless)
- PDZ-GEF (PDZ domain-containing guanine nucleotide exchange factor)
- PGRP-LF (Peptidoglycan recognition protein LF)
- pnt (pointed)
- Rap1 (Rap1 GTPase)
- Ras85D (Ras oncogene at 85D)
- rho (rhomboid)
- RhoGEF2 (Rho guanine nucleotide exchange factor 2)
- salm (spalt major)
- scaf (scarface)
- sna (snail)
- sog (short gastrulation)
- SoxN (SoxNeuro)
- spg (sponge)
- sqh (spaghetti squash)
- T48 (Transcript 48)
- toy (twin of eyeless)
- Tre1 (Trapped in endoderm 1)
- Ubx (Ultrabithorax)
- upd1 (unpaired 1)
- vn (vein)
- vnd (ventral nervous system defective)
- wg (wingless)
- zen (zerknullt)
- zld (zelda)
